Organism: Mus musculus (genes given as human orthologs)
Source: Harmonizome dataset MPO Gene-Phenotype Associations
Set type: phenotype
Association: gene-phenotype associations from phenotyping studies of knockout mice
Measurement: association by various assays depending on phenotype

Genes (123):
- GNL3 (G protein nucleolar 3)
- MAP2K1 (mitogen-activated protein kinase kinase 1)
- GNPNAT1 (glucosamine-phosphate N-acetyltransferase 1)
- SPINT1 (serine peptidase inhibitor, Kunitz type 1)
- POMT2 (protein O-mannosyltransferase 2)
- ZNF830 (zinc finger protein 830)
- PPP1R8 (protein phosphatase 1 regulatory subunit 8)
- SENP2 (SUMO specific peptidase 2)
- PTPN11 (protein tyrosine phosphatase non-receptor type 11)
- DHX9 (DExH-box helicase 9)
- CTDNEP1 (CTD nuclear envelope phosphatase 1)
- ITGB7 (integrin subunit beta 7)
- CDX2 (caudal type homeobox 2)
- FZR1 (fizzy and cell division cycle 20 related 1)
- POFUT2 (protein O-fucosyltransferase 2)
- MET (MET proto-oncogene, receptor tyrosine kinase)
- CHM (CHM Rab escort protein)
- CXXC1 (CXXC finger protein 1)
- DNM1L (dynamin 1L)
- KDM6A (lysine demethylase 6A)
- RANGAP1 (Ran GTPase activating protein 1)
- SOCS3 (suppressor of cytokine signaling 3)
- COPS2 (COP9 signalosome subunit 2)
- PNPLA6 (patatin like domain 6, lysophospholipase)
- HAND1 (heart and neural crest derivatives expressed 1)
- MDFI (MyoD family inhibitor)
- UGCG (UDP-glucose ceramide glucosyltransferase)
- BPTF (bromodomain PHD finger transcription factor)
- TEAD4 (TEA domain transcription factor 4)
- VPS53 (VPS53 subunit of GARP complex)
- CR1L (complement C3b/C4b receptor 1 like)
- EGLN1 (egl-9 family hypoxia inducible factor 1)
- NDUFA13 (NADH:ubiquinone oxidoreductase subunit A13)
- EPCAM (epithelial cell adhesion molecule)
- LAMA1 (laminin subunit alpha 1)
- HTT (huntingtin)
- BIRC5 (baculoviral IAP repeat containing 5)
- MED1 (mediator complex subunit 1)
- SOX2 (SRY-box transcription factor 2)
- ZPR1 (ZPR1 zinc finger)
- ERF (ETS2 repressor factor)
- TERF1 (telomeric repeat binding factor 1)
- PPARG (peroxisome proliferator activated receptor gamma)
- CDKN1C (cyclin dependent kinase inhibitor 1C)
- CUL3 (cullin 3)
- PRDM1 (PR/SET domain 1)
- GMNN (geminin DNA replication inhibitor)
- PIKFYVE (phosphoinositide kinase, FYVE-type zinc finger containing)
- CENPA (centromere protein A)
- TFDP1 (transcription factor Dp-1)
- RTEL1 (regulator of telomere elongation helicase 1)
- BMP5 (bone morphogenetic protein 5)
- FGFR2 (fibroblast growth factor receptor 2)
- ITGB3 (integrin subunit beta 3)
- RPTOR (regulatory associated protein of MTOR complex 1)
- ATAD3A (ATPase family AAA domain containing 3A)
- TFAP2C (transcription factor AP-2 gamma)
- AURKB (aurora kinase B)
- KLF5 (KLF transcription factor 5)
- FEN1 (flap structure-specific endonuclease 1)
- PBRM1 (polybromo 1)
- POMT1 (protein O-mannosyltransferase 1)
- CSNK2B (casein kinase 2 beta)
- EHMT2 (euchromatic histone lysine methyltransferase 2)
- RYBP (RING1 and YY1 binding protein)
- HGF (hepatocyte growth factor)
- EVX1 (even-skipped homeobox 1)
- SMAD4 (SMAD family member 4)
- TBXT (T-box transcription factor T)
- NBN (nibrin)
- CTCF (CCCTC-binding factor)
- TSG101 (tumor susceptibility 101)
- ELAVL1 (ELAV like RNA binding protein 1)
- FRS2 (fibroblast growth factor receptor substrate 2)
- EGFR (epidermal growth factor receptor)
- MFN2 (mitofusin 2)
- HEMK2 (HemK methyltransferase 2, ETF1 glutamine and histone H4 lysine)
- ESRRB (estrogen related receptor beta)
- DAD1 (defender against cell death 1)
- THBD (thrombomodulin)
- SNX13 (sorting nexin 13)
- SMCHD1 (structural maintenance of chromosomes flexible hinge domain containing 1)
- ELF5 (E74 like ETS transcription factor 5)
- MAPK1 (mitogen-activated protein kinase 1)
- FOSL1 (FOS like 1, AP-1 transcription factor subunit)
- IL11RA (interleukin 11 receptor subunit alpha)
- NODAL (nodal growth differentiation factor)
- ETS2 (ETS proto-oncogene 2, transcription factor)
- MTOR (mechanistic target of rapamycin kinase)
- EOMES (eomesodermin)
- PLOD3 (procollagen-lysine,2-oxoglutarate 5-dioxygenase 3)
- DAG1 (dystroglycan 1)
- MESD (mesoderm development LRP chaperone)
- MAPK14 (mitogen-activated protein kinase 14)
- KRT8 (keratin 8)
- BRCA1 (BRCA1 DNA repair associated)
- LAMB1 (laminin subunit beta 1)
- TRRAP (transformation/transcription domain associated protein)
- PMM2 (phosphomannomutase 2)
- SSB (small RNA binding exonuclease protection factor La)
- SALL4 (spalt like transcription factor 4)
- RECQL4 (RecQ like helicase 4)
- NF2 (NF2, moesin-ezrin-radixin like (MERLIN) tumor suppressor)
- TXNRD1 (thioredoxin reductase 1)
- ARNT (aryl hydrocarbon receptor nuclear translocator)
- FKTN (fukutin)
- ALKBH1 (alkB homolog 1, histone H2A dioxygenase)
- SMAD2 (SMAD family member 2)
- DNMT3L (DNA methyltransferase 3 like)
- HNF1B (HNF1 homeobox B)
- POU2F1 (POU class 2 homeobox 1)
- ENPP2 (ectonucleotide pyrophosphatase/phosphodiesterase 2)
- TTPA (alpha tocopherol transfer protein)
- ABI1 (abl interactor 1)
- CUL7 (cullin 7)
- PLAC1 (placenta associated 1)
- SLC31A1 (solute carrier family 31 member 1)
- FBXL5 (F-box and leucine rich repeat protein 5)
- COL4A1 (collagen type IV alpha 1 chain)
- CDH1 (cadherin 1)
- TSIX (TSIX transcript, XIST antisense RNA)
- NCOA6 (nuclear receptor coactivator 6)
- GAB1 (GRB2 associated binding protein 1)

Set: abnormal parietal yolk sac morphology
any structural anomaly of the tissue that consists of two cellular layers (parietal endoderm and trophoblast) separated by a relatively thick nonvascular basement membrane (Reichert's membrane), and acts as a protective layer to supports and facilitates transport of nutrients between the uterine tissue and the yolk sac cavity (Mammalian Phenotype Ontology, MP_0011203)
Link: http://www.informatics.jax.org/searches/Phat.cgi?id=MP:0011203
